Organism: Homo sapiens
Source: Rat Genome Database disease ontology annotations
Evidence codes: ISO sequence orthology

Genes annotated directly (6):
- C3 (complement C3): ameliorates, ISO PMID:31654641
- CASP3 (caspase 3): treatment, ISO PMID:28140659
- CASP8 (caspase 8): treatment, ISO PMID:28140659
- IL1B (interleukin 1 beta): treatment, ISO PMID:31654641
- PYCARD (PYD and CARD domain containing): treatment, ISO PMID:19401709
- TNF (tumor necrosis factor): treatment, ISO PMID:31654641

Disease: Brain Contusion
A bruise of the brain from an impact of the skull.
Identifier: DOID:9005020
Synonyms: Brain Contusions; Cerebellar Contusion; Cerebellar Contusions; Cerebral Contusion; Cerebral Contusions; Contusio Cerebri
Parent terms: is a traumatic brain injury; is a Contusions
